Organism: Homo sapiens
Source: Harmonizome dataset CTD Gene-Chemical Interactions
Set type: chemical
Association: gene-chemical associations by manual literature curation
Measurement: association by literature curation

Genes (7):
- FOS (Fos proto-oncogene, AP-1 transcription factor subunit)
- JUN (Jun proto-oncogene, AP-1 transcription factor subunit)
- MAPK1 (mitogen-activated protein kinase 1)
- MAPK3 (mitogen-activated protein kinase 3)
- MMP2 (matrix metallopeptidase 2)
- MMP9 (matrix metallopeptidase 9)
- PRKCD (protein kinase C delta)

Gene set: 3-caffeoyl-4-dihydrocaffeoylquinic acid
A quinic acid that has formula C25H26O12. (Chemical Entities of Biological Interest Ontology, CHEBI_66280)
Link: http://ctdbase.org/detail.go?type=chem&acc=C544671
